Organism: Danio rerio
Source: ZFIN single-gene phenotypes, by affected structure or process
Aspect: biological process

Genes whose perturbation gives this phenotype (1):
- p2rx5 (purinergic receptor P2X, ligand-gated ion channel, 5): (decreased occurrence) AB + MO1-p2rx5 ZDB-PUB-081022-21; (arrested) AB + MO1-p2rx5 ZDB-PUB-081022-21

Further genes annotated to more specific terms (30):
rhcgl1 ca15a slc12a10.2 tph1b scn1bb gpr161b pck1 esrra cldnb pink1 ryk slc2a1b gcm2 cth rhcgb cox7a1 fgf23 atp6v1aa ca2 dmxl2 foxi3a vdra pth1a slc2a13b slc9a3.2
nr3c1 stc1l mcu bcl2l16 tfa

Phenotype: monoatomic cation transport
The directed movement of a monoatomic cation, into, out of or within a cell, or between cells, by means of some agent such as a transporter or pore. Monatomic cations (also called simple cations) are positively charged ions consisting of exactly one atom.
Identifier: GO:0006812
Parent terms: is a monoatomic ion transport
Child terms with annotated genes: metal ion transport (27); monoatomic cation transmembrane transport (14)
